miR-376b-3p
Mus musculus, TargetScan Mouse

Method: predicted from conserved seed matches in 3' UTRs; 8mer sites are usually the strongest, then 7mer-m8 and 7mer-A1

Predicted targets whose best site is 7mer-1a (44):
Ermn, Herpud1, Acot13, Dsc1, Gpc4, Ipmk, Caps2, Btaf1, Ldah, Ccnj, Erbb4, Cul1, Snx27, Tead1, Ubr4, Rai1, Cdk5r1, Csnk1a1, Hycc2, Satb1, Galntl6, Fgfr1, Klf15, Kif14, Atg2a,
Aak1, Zfp281, Wipi2, Tspan1, Rasa1, Klf12, Rtn3, Katnbl1, Eif6, Erp44, Pik3r1, Phldb2, Sgcd, Strn3, Jmy, Dnajb12, Tbx20, Ube2w, Ippk

Predicted targets whose best site is 7mer-m8 (59):
2210408I21Rik, Ank2, Arhgap5, Bend4, Bnc1, Cacna2d4, Calr, Capza1, Cdh6, Cebpb, Chd9, Chst8, Csrp2, Cux2, Dcaf5, Dcc, Dcp1a, Dlx5, Dyrk2, Enah, Epha6, Fam131b, Fam91a1, Grik5, Grin3a,
Hes5, Khdrbs3, Lmbr1, Man1a, Mars2, Mok, Naa15, Ndst1, Nfatc3, Nfib, Nipbl, Nrp1, Olfml1, Opn5, Pcdh17, Polr3g, Ppp1cc, Ppp1r3f, Ppp4r3b, Ptchd4, Rab1a, Rad54l2, Septin7, Setd7, Slc10a7,
Slc6a1, Slit2, Spr, Syne3, Tm2d1, Ube2d2a, Vasp, Zfr, Zmynd11

Predicted targets whose best site is 8mer (130):
4930503B20Rik, Plekhj1, Lamc1, Grik2, Mbtps2, Krcc1, Calb1, Rbm41, Akap7, Nfkbiz, Ptbp3, Rapgefl1, Sgms1, Skap2, Jrkl, Eloa, Lsm8, Adgrg6, Itpr2, Ncam2, Prkce, Usp49, Pde8a, Plag1, Il15,
Zbtb7a, Acp1, Gm6625, Bptf, Pabpc5, Dscaml1, Utp11, Myh9, Plscr1, Gorasp1, Pdia6, Fgf5, Ctnna3, Crispld2, Alk, Cdc14a, Iqank1, Cenpw, Alb, Vps54, Bcl2l11, Brca2, Ssb, Gramd2b, Gpc6,
Selenoi, Pex12, Pfpl, Wnt3a, Hdx, Hykk, Rbms1, Mr1, Tiam1, Ctbp2, Ppp1r10, Atp6v1a, Anxa6, Zbtb6, Lnpep, Scoc, Sbk1, Rybp, Celf4, Igsf3, Lamp2, Ebf2, Dcaf8, Colec10, Serinc5,
Wwtr1, B3galt1, Arid5b, Ago2, Sidt2, Atp13a3, Eif4b, Brd1, Kpna4, Coxfa4l3, Tbx22, Lin9, Pgam5, Gc, Slc8a1, Slitrk6, Pank2, C3ar1, Cab39, Il1rapl1, Polq, Hdac9, Zfhx3, Pggt1b, Ptma,
Gpkow, Zswim5, St6galnac3, Hephl1, Enox2, Plekha5, Bmpr2, Fbxo11, Cdk6, Igf1r, Cnksr2, Otud1, Usp12, Atp6v1g1, Gpr180, Eml1, Pex11a, Zc3h15, Brwd1, 2410004B18Rik, Prkd1, Brwd3, Grik3, Fermt2, Slc25a40,
Prkacb, Taf12, Rbmx, Hnrnpa0, Macrod2
